Disease: hematuria, benign familial, 1
Species: Homo sapiens
Database: GenCC gene-disease validity submissions
Identifier: MONDO:0007709

Genes (2):
- COL4A3 (collagen type IV alpha 3 chain): strong (autosomal dominant, Genomics England PanelApp); strong (autosomal dominant, Labcorp Genetics (formerly Invitae)) PMID:11044206 PMID:11134255
- COL4A4 (collagen type IV alpha 4 chain): moderate (autosomal dominant, Ambry Genetics); strong (autosomal dominant, Genomics England PanelApp); strong (autosomal dominant, Labcorp Genetics (formerly Invitae)) PMID:24854265 PMID:25307543
